methemoglobinemia
Homo sapiens, Harmonizome dataset DISEASES Text-mining Gene-Disease Association Evidence Scores

Set type: disease
Association: gene-disease associations from automated text-mining of biomedical literature
Measurement: association by text-mining

Genes (80):
- CYB5A (cytochrome b5 type A)
- CYB5R3 (cytochrome b5 reductase 3)
- CYB5R4 (cytochrome b5 reductase 4)
- CYB5R5 (cytochrome b5 reductase 5 (putative))
- CYB5R1 (cytochrome b5 reductase 1)
- CYB5R2 (cytochrome b5 reductase 2)
- G6PD (glucose-6-phosphate dehydrogenase)
- BLVRB (biliverdin reductase B)
- SHB (SH2 domain containing adaptor protein B)
- DECR1 (2,4-dienoyl-CoA reductase 1)
- GSR (glutathione-disulfide reductase)
- MUSTN1 (musculoskeletal, embryonic nuclear protein 1)
- AADAC (arylacetamide deacetylase)
- COG8 (component of oligomeric golgi complex 8)
- GGT6 (gamma-glutamyltransferase 6)
- GGTLC1 (gamma-glutamyltransferase light chain 1)
- LCTL (lactase like)
- HP (haptoglobin)
- PPP3R1 (protein phosphatase 3 regulatory subunit B, alpha)
- HPR (haptoglobin-related protein)
- GGT5 (gamma-glutamyltransferase 5)
- GGT7 (gamma-glutamyltransferase 7)
- OPLAH (5-oxoprolinase, ATP-hydrolysing)
- NPR1 (natriuretic peptide receptor 1)
- SCN2A (sodium voltage-gated channel alpha subunit 2)
- GUCY2C (guanylate cyclase 2C)
- CAT (catalase)
- SORD (sorbitol dehydrogenase)
- IGKV1D-42 (immunoglobulin kappa variable 1D-42 (non-functional))
- GPX5 (glutathione peroxidase 5)
- GPX4 (glutathione peroxidase 4)
- A1BG (alpha-1-B glycoprotein)
- SYCN (syncollin)
- LBR (lamin B receptor)
- GPX1 (glutathione peroxidase 1)
- HBG1 (hemoglobin subunit gamma 1)
- CES2 (carboxylesterase 2)
- CYP1A2 (cytochrome P450 family 1 subfamily A member 2)
- VPS13A (vacuolar protein sorting 13 homolog A)
- ZC3H12D (zinc finger CCCH-type containing 12D)
- TST (thiosulfate sulfurtransferase)
- RRM2B (ribonucleotide reductase regulatory TP53 inducible subunit M2B)
- MB (myoglobin)
- KEL (Kell metallo-endopeptidase (Kell blood group))
- PPIG (peptidylprolyl isomerase G)
- CYGB (cytoglobin)
- CYP2C19 (cytochrome P450 family 2 subfamily C member 19)
- SIX5 (SIX homeobox 5)
- HBG2 (hemoglobin subunit gamma 2)
- EPOR (erythropoietin receptor)
- CES1 (carboxylesterase 1)
- ASPN (asporin)
- HSPA1B (heat shock protein family A (Hsp70) member 1B)
- LAP3 (leucine aminopeptidase 3)
- CP (ceruloplasmin)
- G6PC1 (glucose-6-phosphatase catalytic subunit 1)
- NAT1 (N-acetyltransferase 1)
- SOD2 (superoxide dismutase 2)
- HGD (homogentisate 1,2-dioxygenase)
- HBA1 (hemoglobin subunit alpha 1)
- PKLR (pyruvate kinase L/R)
- ALAD (aminolevulinate dehydratase)
- CYP2E1 (cytochrome P450 family 2 subfamily E member 1)
- HBA2 (hemoglobin subunit alpha 2)
- EPGN (epithelial mitogen)
- HSPB1 (heat shock protein family B (small) member 1)
- ALB (albumin)
- APEH (acylaminoacyl-peptide hydrolase)
- MARS1 (methionyl-tRNA synthetase 1)
- GAS6 (growth arrest specific 6)
- CD79A (CD79a molecule)
- GSTA3 (glutathione S-transferase alpha 3)
- PKM (pyruvate kinase M1/2)
- GSTA2 (glutathione S-transferase alpha 2)
- GSTA4 (glutathione S-transferase alpha 4)
- SLC4A1 (solute carrier family 4 member 1 (Diego blood group))
- GSTA1 (glutathione S-transferase alpha 1)
- UGT1A3 (UDP glucuronosyltransferase family 1 member A3)
- HBB (hemoglobin subunit beta)
- PAX7 (paired box 7)
